Organism: Homo sapiens
Source: ChEA3, Enrichr query co-occurrence library
Content: the 300 genes that most often appear with the factor in gene lists submitted for enrichment analysis

Co-occurring genes (297):
EGR1, DDIT4, NCOA3, ZNF7, ZNF250, BHLHE40, PTP4A3, PXDN, FOS, ZNF251, TXNIP, HHAT, JUN, GNPDA1, MYC, COLEC11, HOOK2, TSC22D3, LRIG1, POPDC1, AURKB, CHD6, NDRG1, ATF3, ID3,
ID1, NR5A1, TRIB1, JUNB, PLEC, KLF10, ITM2C, NEURL1, GADD45B, DUSP12, PMAIP1, ZNF16, ID2, CEBPB, SMIM29, DDIT3, CDKN1A, MELTF, EFNA2, SGK1, CXCL10, RHOB, KLF6, MRTFA, PPP1R15A,
PIGU, DDR2, SOCS2, DUSP5, ZNF517, OSER1, KLHL24, CTDSP2, FOSB, KLF2, DENND3, ZBTB20, CEBPD, CREBRF, PRNP, CITED2, SGK3, KLF4, FGFR1, ZNF623, ZFP36, ZC3H3, GEM, TGFBR3, ZBTB16,
SCRIB, FBXO32, KLF9, BTG2, RGS2, VSIG2, KIFC2, VPS28, PRKCSH, NFKBIA, SOX4, TCF7L2, DNPEP, PLK2, GRINA, VEGFA, ITPKB, MLF2, NFIX, IRF1, DGAT1, CXCL8, AHNAK, HOOK1, TRAF3,
DUSP6, TSPYL2, NR4A2, EFNB2, PIK3R1, MTSS1, JUND, POLR1B, HEY1, IRF2BP2, PMEPA1, PARP10, CYBRD1, FZD9, HYAL1, MRPS7, PGF, ZHX2, ARHGAP39, LAMA5, SERPINB8, MCM2, DHX8, GABARAPL1, ARID5B,
KLF11, AGO2, ZNF696, LYN, ZFHX3, TNFAIP3, ST3GAL1, PTK2, NRBP2, ZFP36L2, TP53INP1, CXCR4, TOX2, NFIB, INSIG1, LRATD2, TRAPPC9, ZBTB10, MTUS1, IRS2, FOXO3, PUF60, BCL6, NR4A1, HECA,
DLEC1, TGIF1, LCOR, HMGCS1, ZNF217, GDF15, EPRS1, PDE4DIP, PLAG1, POLR1G, DPYSL2, NFIL3, LY6E, GSDMD, OPLAH, ZNF267, TUFT1, NPPC, ADM, CSRNP1, MNT, PELI2, SQLE, SLC45A4, EEF1A2,
RARA, DUSP10, HNRNPU, OPTN, PKN1, CCND1, SESN1, NCALD, TONSL, RPL8, MAFF, SMAD3, FYN, BTG1, GTPBP4, PTCH1, BOP1, SHARPIN, CPSF1, LONP1, BRD2, ZNF395, HOOK3, LGALS3BP, TRPS1,
POLR2D, KMT2A, PHF21A, FAT4, DUSP4, IER2, EGR3, MATN2, ZNF615, ZNF461, SIK1, CPA4, CCN1, DHRS3, CCDC92, ZNF25, ZFP14, TLE2, PIK3IP1, RNF19A, SMAD7, ARHGAP42, PLPPR3, SORBS2, GPAA1,
SLC38A2, NEDD4L, TP53INP2, GLI4, ZNF706, ZNF827, DSTYK, EFNA1, CHEK2, CADPS2, RORA, HBP1, TGFBI, PYCR3, H1-0, FEM1C, NEAT1, SYBU, PRAG1, CEP68, PDPK1, LPAR1, ZNF436, CCNG2, RELB,
FADS1, SSBP2, F2R, GATD3, PPP1R10, MXI1, KDM5B, DUSP2, MAFB, RERE, KMT2E, H1-10, NAV2, BMAL1, PCDHB16, EGR2, TRIB2, ARRDC3, KAT6B, PPP1R16A, CDC42EP3, ADD3, ZNF79, SLCO4A1, NPDC1,
ISG15, MAP4K5, GADD45A, CCL2, TOB1, MYLIP, IRF9, HES4, ZNF239, ZNF211, AHNAK2, EXOSC4, TCEA2, ZMAT3, FOXO1, GC, ANK3, PITRM1, TNS3, AXIN2, NCOA1, NINJ1

Transcription factor: ZNF34 (zinc finger protein 34)
